# hsa-miR-4457

Organism: Homo sapiens
Source: Harmonizome dataset TargetScan Predicted Conserved microRNA Targets
Set type: microRNA
Association: target gene-microRNA associations predicted using conserved miRNA seed sequences
Measurement: association by computational motif search

Genes (347):
PDE7B HMGB3 MED26 NCOA2 CAMLG FSTL5 STAM2 BCL2L1 ID2 DLGAP1 KCNMA1 SNX2 NEGR1 ATXN10 ELAVL1 PELO ZMAT2 SYT13 GPR85 SLX4 DHX30 NXT2 BSN SEPTIN8 CDK14
TMED10 GNAQ DPH3 BPIFC SPTLC1 EIF1B STOM GLE1 MAP3K21 SRP72 FBN1 MARCKSL1 RUFY1 KLF2 APC HNRNPA3 LIFR SGCZ SDC3 YWHAQ AKAP6 SLC35A4 TRAPPC2 RPRD1A RTKN
SLMAP FFAR2 FOXP1 DZIP3 TCAF1 RASGRF1 CXADR AMOT WTAP GPRIN1 EWSR1 MED13L ARRDC3 SUPT6H DDX3X GSK3B EVI5 KMT2A HDAC5 TBL1X WEE1 TTBK2 PFN2 FGF5 CSK
RBM5 PHF2 ZNF182 PTPRF ZCCHC3 SYT11 SAMD4A NUS1 FOXO3 XKR8 NEXMIF HOMEZ CCR2 ZSWIM6 IRF2 IQSEC2 SIRPA VAPA UBFD1 ATP7A PIK3C2B KLHL18 TSC22D2 SPATA2 DENR
RABL3 MBLAC2 MYRIP ATP6V1C1 SMAD2 FOXP2 SP4 TEP1 SEMA6B CELF1 GPCPD1 NCOA7 ADCYAP1R1 PUM1 RNF103 AP2B1 SMARCD1 ATP1B1 JADE1 CAMKV VANGL2 DLGAP4 PALM2AKAP2 PPP3CA LRP4
SMIM12 TADA3 VPS13D NREP DIP2C ZNF512B TBX19 ZNF652 CCDC117 ARL4A MAGED1 EHF ACAP2 CRMP1 HOXA5 CX3CL1 CXCR1 ZMYM3 B3GALNT2 FRAS1 JOSD1 HOXB8 CHUK B4GALT6 STK25
PCDHGA10 PCDHGA12 PCDHGA11 PCDHGA3 PCDHGA5 PCDHGC3 PCDHGA6 PCDHGA8 PCDHGB3 PCDHGA9 PCDHGA2 PCDHGA1 PCDHGA7 PCDHGB1 PCDHGB7 PCDHGB5 PCDHGB6 PCDHGB4 PCDHGA4 PCDHGC4 PCDHGB2 PCDHGC5 CDK19 PGRMC1 EML4
MAT2A SEL1L DLX1 SPSB1 EGR2 FADS2 GABPA ANK1 TNPO2 PPP2R3A SSH1 SOBP ZBTB41 SFXN1 KANSL1 TCF12 CASK SEMA3G TTC3 CYFIP2 ZYG11B SF3A1 PRSS54 RPS6KA3 OPCML
CBLL1 CLSTN3 RASGRP2 ITGAV PRDM16 CPSF6 TMEM167B ZC3H6 ALPK3 DLG3 EZH1 TCF7 ASAP3 HDC EEA1 RNF141 BMF GRID1 SYN2 ASPH GRSF1 CUX1 CREB1 THAP6 VCPIP1
REV1 CEBPA SNRPN MYT1L NRXN3 GFRA1 IMPACT PPARGC1B MARCHF5 PHAF1 RALGPS1 C1orf52 GLYR1 HNRNPUL2 NCOR1 SPRED1 MGAT4A CLIP2 PIK3R3 EFNB1 TMCC1 SPTLC2 ERRFI1 TARDBP THRAP3
SLC10A2 CEP44 ACSL3 GMFB SMARCAD1 ZIC3 ERBB4 NSD1 SOX5 ACVR2A PPP2CA EIF4H TAMALIN CALCR ATP6V0A1 RIMS1 AAK1 RAP1GAP DNAJA2 ANK3 ARPP19 NLGN4X SOX11 LRRC8B STK40
BCL7A PRR30 HMGN2 ARL10 ZNF618 CCNYL1 GNL1 UBE2N KCNK10 TAL1 BCAT1 RAB5B CHMP5 MINAR1 HNRNPU GRIN3A RAB11FIP4 AMER1 NLGN4Y PSMA5 TRAF3 SYT7 INO80D TMOD1 ATAT1
GAPVD1 RBFOX2 KIAA0513 CBFA2T2 USF1 ZIC4 PHF21A ELF3 NPNT SRGAP1 TENT5A MICOS10 NPAS3 ANKRD50 NUFIP2 ZFHX4 SLITRK4 USP31 HDAC4 DCP1A ATOH8 USP46 SLC25A36 RAB6B GABRG2
ZEB2 PCYT1B ZCCHC24 TRAM2 PDE10A GATAD2B MXD4 GLIS3 C6orf89 MACROD2 KLF13 TCF4 MKLN1 CDS2 PACSIN1 SGMS2 BNC2 SERPINE1 ZMAT3 ACVR2B METTL8 IL17RD

Link: http://www.targetscan.org/cgi-bin/targetscan/vert_70/targetscan.cgi?mirg=hsa-miR-4457
